GO term: regulation of neural retina development
Species: Bos taurus
Database: Gene Ontology annotations
Description: Any process that modulates the rate, frequency, or extent of neural retina development, the progression of the neural retina over time from its initial formation to the mature structure. The neural retina is the part of the retina that contains neurons and photoreceptor cells.
Identifier: GO:0061074
Parent terms: is a regulation of developmental process
Regulates: regulates neural retina development
Aspect: biological process
Evidence codes: IEA electronic annotation

Genes annotated directly (2):
- PTF1A (pancreas associated transcription factor 1a): involved in, IEA
- SIX3 (SIX homeobox 3): involved in, IEA
